Gene set: Iron Overload
Species: Homo sapiens
Database: Enrichr library MAGMA Drugs and Diseases
Set type: genes mapped to variants associated with a trait
Resource: https://github.com/nybell/drugsets/tree/main/DATA/GENESETS

Genes (11):
ABCC2, ABCG2, AR, CYP1A1, CYP1A2, CYP24A1, CYP27B1, CYP3A4, GC, UGT1A3, VDR
